Set: regulation of protein localization to synapse (GO:1902473)
Species: Caenorhabditis elegans
Database: WormEnrichr library Coexpression Predicted GO Biological Process 2018
Set type: genes predicted for the term from their co-expression with genes already linked to it

Genes (200):
abts-3 acy-1 aex-3 afd-1 agef-1 ama-1 apa-2 atg-9 B0198.3 bug-1 camt-1 cbp-1 ccb-1 cdh-3 cdh-4 ceh-44 cfi-1 cha-1 che-12 che-3 ckr-2 clip-1 cls-3 cmtr-1 cpna-5
crb-1 cst-2 daf-2 daf-3 daf-5 daf-8 ddr-1 dep-1 dgk-1 dkf-2 dop-5 dyn-1 dys-1 eel-1 egl-10 egl-19 egl-2 egl-27 egl-8 epg-5 F10E7.9 F55F10.1 fmi-1 frm-1 frm-3
gap-1 gar-2 gbb-1 gbb-2 gbf-1 gck-4 gcy-22 gpa-7 gpb-1 grdn-1 grk-2 hda-4 hecd-1 hgap-2 hif-1 hmr-1 hpo-11 ida-1 itsn-1 jac-1 jnk-1 jph-1 kcc-2 kpc-1 lad-2
ldb-1 let-363 let-526 let-711 let-765 lgc-39 lin-13 lin-14 lin-17 lin-2 lin-59 lpd-3 lrk-1 lrp-2 madd-2 madd-4 magi-1 mapk-15 marc-5 mca-3 mec-1 mgl-2 mgl-3 mrck-1 myrf-2
nca-2 nhl-2 olrn-1 osm-1 pac-1 pad-1 par-1 pde-1 pde-4 pdfr-1 pezo-1 phkb-1 pifk-1A plc-1 plx-1 plx-2 pqn-80 ptp-3 qui-1 rbc-1 rbf-1 rimb-1 rme-8 rpm-1 sad-1
sax-2 sax-7 sdc-3 sea-2 sel-2 ser-3 set-16 sfa-1 shn-1 slo-1 sma-1 sma-9 snf-6 snrp-200 spc-1 src-1 ssl-1 sup-37 syd-1 syd-2 syg-1 syg-2 tag-180 tbc-17 tbc-8
ten-1 tftc-1 tln-1 tol-1 tom-1 tpa-1 trk-1 trp-2 trr-1 ttc-7 tub-2 twk-39 ubc-17 unc-10 unc-103 unc-116 unc-13 unc-14 unc-16 unc-18 unc-2 unc-26 unc-31 unc-33 unc-34
unc-36 unc-40 unc-41 unc-44 unc-51 unc-53 unc-63 unc-68 unc-7 unc-70 unc-73 unc-77 unc-79 unc-80 unc-9 uso-1 vab-1 vab-10 vps-13D vps-50 xrn-1 zag-1 zfh-2 zfp-1 zoo-1
